Organism: Bos taurus
Source: Gene Ontology annotations
Aspect: cellular component
Evidence codes: IBA biological aspect of ancestor; IEA electronic annotation; ISS sequence or structural similarity

Genes annotated directly (4):
- ESPNL (espin like): is active in, IBA | located in, IEA
- STRC (stereocilin): is active in, IBA | located in, IEA
- MYO3B (myosin IIIB): is active in, IBA | located in, IEA
- MORN4 (MORN repeat containing 4): located in, ISS

Genes annotated directly: is active in, IBA (4):
ESPN, MYO3A, USH1C, WHRN

Genes annotated directly: located in, IEA (6):
- NHERF1 (NHERF family PDZ scaffold protein 1)
- EPS8 (EGFR pathway substrate 8, signaling adaptor)
- EPS8L2 (EPS8 signaling adaptor L2)
- TMC2 (transmembrane channel like 2)
- PKHD1L1 (PKHD1 like 1)
- TMC1 (transmembrane channel like 1)

GO term: stereocilium tip
A distinct compartment at the tip of a stereocilium, distal to the site of attachment to the apical cell surface. It consists of a dense matrix bridging the barbed ends of the stereocilium actin filaments with the overlying plasma membrane, is dynamic compared to the shaft, and is required for stereocilium elongation.
Identifier: GO:0032426
Parent terms: is a cellular anatomical structure; part of stereocilium
